Organism: Homo sapiens
Source: miEAA, miRTarBase mature

microRNAs (14):
hsa-miR-5703 hsa-miR-4516 hsa-miR-1253 hsa-miR-183-3p hsa-miR-4531 hsa-miR-5588-3p hsa-miR-628-5p hsa-miR-4434 hsa-miR-19b-3p hsa-miR-27b-5p hsa-miR-130b-3p hsa-miR-26b-5p hsa-miR-8087 hsa-miR-4680-3p

microRNA set: SMYD2
